Organism: Mus musculus
Source: Alliance of Genome Resources disease annotations
Evidence codes: TAS traceable author statement

Associated genes (2):
- Gdf1 (growth differentiation factor 1): implicated, TAS (Gdf1<tm1Sjl>) PMID:10700179
- Ihh (Indian hedgehog): implicated, TAS (Ihh<tm1Amc>) PMID:10821773

Disease: annular pancreas
A pancreas disease characterized by autosomal dominant inheritance of the annular pancreas (head of the pancreas forming a ring around the second portion of the duodenum) and duodenal stenosis.
Identifier: DOID:0060850
Parent terms: is a pancreas disease
